Organism: Danio rerio
Source: FishEnrichr library GO Biological Process 2018
Set type: genes annotated to a Gene Ontology biological process

Genes (51):
ahr1a ahr2 avpr1aa avpr1ab avpr2ab avpr2l cckar cdkn1ba cdkn1bb cyp1a foxh1 gng8 gnrhr1 gnrhr2 gnrhr4 jun junba junbb jund june LOC101884647 mapk1 mapk10 mapk11 mapk13
mapk14a mapk14b mapk3 mapk4 mapk6 mapk7 mapk8b mapk9 ncoa1 ncoa2 ncoa3 ndor1 npffr2a otx2b oxtrb pparaa pparab pparg ptgs1 ptgs2a ptgs2b ramp1 ramp2 si:ch73-193i22 si:dkey-178o16
zgc:171775

Gene set: cellular response to organic substance (GO:0071310)
